Organism: Homo sapiens
Source: Orphanet rare diseases and associated genes

Associated genes (1):
- MSX2 (msh homeobox 2): disease-causing germline mutation(s) (loss of function)

Disease: Parietal foramina with clavicular hypoplasia
A rare genetic bone development disorder characterized by parietal foramina in association with hypoplasia of the clavicles (short abnormal clavicles with tapering lateral ends, with or without loss of the acromion). Additional features may include mild craniofacial dysmorphism (macrocephaly, broad forehead and frontal bossing). No dental abnormalities were reported.
Identifier: ORPHA:251290
Parent terms: is a Cleidocranial dysplasia and isolated cranial ossification defect
